microRNA family: bantam-3p
Species: Drosophila melanogaster
Database: TargetScan Fly 7.2
Method: predicted from conserved seed matches in 3' UTRs; 8mer sites are usually the strongest, then 7mer-m8 and 7mer-A1

Predicted targets whose best site is 7mer-a1 (63):
- Oct-TyrR (Octopamine-Tyramine receptor)
- CG12912 (uncharacterized protein)
- lmd (lame duck)
- PNUTS (Phosphatase 1 nuclear targeting subunit)
- E(bx) (Enhancer of bithorax)
- CG43187 (uncharacterized protein)
- Pka-R2 (Protein kinase, cAMP-dependent, regulatory subunit type 2)
- CG4866 (uncharacterized protein)
- CG42266 (uncharacterized protein)
- CG7990 (uncharacterized protein)
- E(spl)m7-HLH (Enhancer of split m7, helix-loop-helix)
- mamo (maternal gene required for meiosis)
- CG45101 (uncharacterized protein)
- CG11593 (uncharacterized protein)
- CG46306 (uncharacterized protein)
- CG42699 (uncharacterized protein)
- Zn72D (Zinc-finger protein at 72D)
- odd (odd skipped)
- CG15465 (uncharacterized protein)
- Pdp1 (PAR-domain protein 1)
- Pits (Protein interacting with Ttk69 and Sin3A)
- Cdc14 (Cell division cycle 14)
- Fhos (Formin homology 2 domain containing)
- RluA-1 (RluA pseudouridine synthase 1)
- ena (enabled)
- insb (insensible)
- Tgi (Tondu-domain-containing Growth Inhibitor)
- stnA (stoned A)
- Dyrk3 (Dual-specificity tyrosine phosphorylation-regulated kinase 3)
- elgi (early girl)
- Nep3 (Neprilysin 3)
- nmo (nemo)
- kek3 (kekkon 3)
- per (period)
- Gli (Gliotactin)
- Dll (Distal-less)
- CG9164 (uncharacterized protein)
- scrt (scratch)
- Cep97 (Centrosomal protein 97kDa)
- Syp (Syncrip)
- E(spl)m2-BFM (Enhancer of split m2, Bearded family member)
- step (steppke)
- CG12105 (uncharacterized protein)
- sca (scabrous)
- Clk (Clock)
- CG42724 (uncharacterized protein)
- stg1 (stargazin-like protein)
- pzg (putzig)
- CG4911 (uncharacterized protein)
- CG13085 (uncharacterized protein)
- Saf6 (SAGA factor-like TAF6)
- ssx (sister-of-Sex-lethal)
- B-H2 (BarH2)
- Blimp-1 (Blimp-1)
- OtopLc (Otopetrin-like c)
- gol (goliath)
- CG11619 (uncharacterized protein)
- NaCP60E (Na channel protein 60E)
- GEFmeso (Guanine nucleotide exchange factor in mesoderm)
- CG10621 (uncharacterized protein)
- CG12605 (uncharacterized protein)
- cni (cornichon)
- msi (musashi)

Predicted targets whose best site is 7mer-m8 (48):
Afti apt Art7 BOD1 bol Cap-H2 CASK CG14669 CG15894 CG17159 CG17162 CG31287 CG32767 CG3544 CG4022 CG43373 CG46244 CG5550 CG5644 CG7457 E(spl)mdelta-HLH GramD1B GstT2 ich Jhbp5
jumu Kua lectin-28C lft Mlh1 Mmp1 Nlg3 nrm otk2 Pdcd4 Pep PIG-K Pis pnr pre-mod(mdg4)-T spir Srp68 Syn tbc Tnks tral trp Ubx

Predicted targets whose best site is 8mer (32):
CG17163, sr, tutl, CG43739, glec, dsx, ct, aqz, comm2, Syt7, CG8679, spen, KrT95D, Snoo, sky, CCHa2-R, rst, CG31635, CG32486, Scr, Cp19, sd, elav, hid, salm,
trbl, CG13252, CG12620, Delta, dac, stv, CG8112
